Organism: Danio rerio
Source: Gene Ontology annotations
Aspect: molecular function
Evidence codes: IBA biological aspect of ancestor

Genes annotated directly (2):
- ecm2 (extracellular matrix protein 2, female organ and adipocyte specific): enables, IBA
- si:dkey-32e6.6 (si:dkey-32e6.6): enables, IBA

GO term: collagen V binding
Binding to a type V collagen trimer.
Identifier: GO:0070052
Parent terms: is a collagen binding
